abnormal olfactory epithelium cilium morphology
Mus musculus, Mouse Genome Informatics, Mammalian Phenotype annotations of single-gene genotypes

any structural anomaly of the cilia of the epithelial cells that line the interior of the nose

Identifier: MP:0011281
Synonyms: abnormal olfactory epithelium cilia morphology
Parent terms: is a abnormal olfactory epithelium morphology; is a abnormal nonmotile primary cilium morphology

Genes whose perturbation gives this phenotype (8):
- Bbs1 (Bardet-Biedl syndrome 1): Bbs1<Gt1Nk>/Bbs1<Gt1Nk> PMID:15322545
- Bbs2 (Bardet-Biedl syndrome 2): Bbs2<tm1.1Huss>/Bbs2<tm1.1Huss> PMID:32620959
- Bbs4 (Bardet-Biedl syndrome 4): Bbs4<Gt1Nk>/Bbs4<Gt1Nk> PMID:15322545
- Cetn2 (centrin 2): Cetn2<tm1.1Wbae>/Y PMID:24790208
- Chd7 (chromodomain helicase DNA binding protein 7): Chd7<Gt(S20-7E1)Sor>/Chd7<+> PMID:19279158
- Gfy (golgi-associated olfactory signaling regulator): Gfy<tm1Yyos>/Gfy<tm1Yyos> PMID:23926254
- Ttc8 (tetratricopeptide repeat domain 8): Ttc8<tm1Reed>/Ttc8<tm1Reed> PMID:21646512
- Wdr11 (WD repeat domain 11): Wdr11<Gt(Ayu21-KBW205)Imeg>/Wdr11<Gt(Ayu21-KBW205)Imeg> PMID:29263200
